arrhythmogenic right ventricular dysplasia 1
Rattus norvegicus, Rat Genome Database disease ontology annotations

An arrhythmogenic right ventricular dysplasia that has material basis in heterozygous mutation in the TGFB3 gene on chromosome 14q24.

Identifier: DOID:0110070
Synonyms: ARRHYTHMOGENIC RIGHT VENTRICULAR CARDIOMYOPATHY 1; ARRHYTHMOGENIC RIGHT VENTRICULAR CARDIOMYOPATHY, TYPE 1; ARVC1; ARVD1; familial arrhythmogenic right ventricular dysplasia 1
Parent terms: is a arrhythmogenic right ventricular cardiomyopathy; is a autosomal dominant disease
Evidence codes: ISO sequence orthology

Genes annotated directly (6):
- Pkp2 (plakophilin 2): ISO from ClinVar PMID:25741868
- Tgfb3 (transforming growth factor, beta 3): ISO from CTD; ISO from OMIM; ISO from ClinVar PMID:15639475
- Dsc2 (desmocollin 2): ISO from ClinVar PMID:19863551
- Plec (plectin): ISO from ClinVar PMID:25741868
- Ryr2 (ryanodine receptor 2): ISO from ClinVar PMID:25741868
- Dsp (desmoplakin): ISO from ClinVar PMID:25741868
